Disease: obstructive nephropathy
Species: Caenorhabditis elegans
Database: Alliance of Genome Resources disease annotations
Description: A kidney disease characterized by kidney damage and dysfunction resulting from urinary tract obstruction.
Identifier: DOID:0070314
Synonyms: CON; congenital obstructive nephropathy
Parent terms: is a kidney disease
Evidence codes: IEA electronic annotation

Associated genes (2):
- mocs-1 (Molybdenum cofactor sulfurase): implicated via orthology, IEA based on Mocos (Mmu)
- sec-10 (Exocyst complex component 5): implicated via orthology, IEA based on Exoc5 (Mmu)
